Organism: Homo sapiens
Source: Harmonizome dataset GO Biological Process Annotations 2025
Set type: biological process
Association: gene-biological process associations from curated gene annotations
Measurement: association by literature curation

Genes (27):
ABCD1, ABCD2, ABCD3, ABCD4, ACOT8, ACOX1, DNM1L, FIS1, LONP2, MED12, MFF, PEX10, PEX11A, PEX11B, PEX11G, PEX12, PEX14, PEX16, PEX19, PEX2, PEX3, PEX6, PEX7, PLAAT3, SEC16B,
TMEM135, ZNF260

Gene set: peroxisome organization
A process that is carried out at the cellular level which results in the assembly, arrangement of constituent parts, or disassembly of a peroxisome. A peroxisome is a small, membrane-bounded organelle that uses dioxygen (O2) to oxidize organic molecules. (Gene Ontology, GO_0007031)
Link: http://amigo.geneontology.org/amigo/term/GO:0007031
